Organism: Bos taurus
Source: Gene Ontology annotations
Aspect: molecular function
Evidence codes: IBA biological aspect of ancestor; IEA electronic annotation; IPI physical interaction; ISS sequence or structural similarity

Genes annotated directly (10):
- RIC8A (RIC8 guanine nucleotide exchange factor A): enables, IEA; ISS; IBA
- RHO (rhodopsin): enables, IPI with GNAT1 PMID:9539726
- RGS7 (regulator of G protein signaling 7): enables, ISS
- F2RL1 (F2R like trypsin receptor 1): enables, IEA; ISS
- GPSM2 (G protein signaling modulator 2): enables, IBA
- OPRM1 (opioid receptor mu 1): enables, IBA; ISS
- F2R (coagulation factor II thrombin receptor): enables, ISS; IEA
- PLCD4 (phospholipase C delta 4): enables, ISS
- ADGRV1 (adhesion G protein-coupled receptor V1): enables, IBA
- NUCB1 (nucleobindin 1): enables, ISS

Genes annotated directly: enables, IEA (9):
- CCDC88A (coiled-coil domain containing 88A)
- RGS14 (regulator of G protein signaling 14)
- RGS1 (regulator of G protein signaling 1)
- GAS2L2 (growth arrest specific 2 like 2)
- DRD2 (dopamine receptor D2)
- RGS22 (regulator of G protein signaling 22)
- RIC8B (RIC8 guanine nucleotide exchange factor B)
- HTR2B (5-hydroxytryptamine receptor 2B)
- RGS10 (regulator of G protein signaling 10)

GO term: G-protein alpha-subunit binding
Binding to a G-protein alpha subunit. The alpha subunit binds a guanine nucleotide.
Identifier: GO:0001965
Synonyms: G-alpha protein subunit binding
Parent terms: is a protein binding
